thickened cerebral cortex
Mus musculus, Mouse Genome Informatics, Mammalian Phenotype annotations of single-gene genotypes

increased depth of the mantle covering the surface of the cerebral hemispheres

Identifier: MP:0000789
Parent terms: is a abnormal cerebral cortex morphology

Genes whose perturbation gives this phenotype (10):
- Tbc1d7 (TBC1 domain family, member 7): Tbc1d7<em1Hms>/Tbc1d7<em1Hms> PMID:35584673
- Smarca1 (SNF2 related chromatin remodeling ATPase 1): Smarca1<tm1.1Pick>/Smarca1<tm1.1Pick> PMID:22516202; Smarca1<tm1.1Pick>/Y PMID:22516202
- Dmrta2 (doublesex and mab-3 related transcription factor like family A2): Dmrta2<tm1Ejbd>/Dmrta2<tm1Ejbd> PMID:22923088
- Cux2 (cut-like homeobox 2): Cux2<tm1.1Nieto>/Cux2<tm1.1Nieto> PMID:18033766
- Kptn (kaptin): Kptn<tm1a(EUCOMM)Wtsi>/Kptn<tm1a(EUCOMM)Wtsi> PMID:37437211
- Fgf2 (fibroblast growth factor 2): Fgf2<tm1Bas>/Fgf2<tm1Bas> PMID:9576942
- Pik3r2 (phosphoinositide-3-kinase regulatory subunit 2): Pik3r2<em1Gldn>/Pik3r2<em1Gldn> PMID:32856318
- Cd81 (CD81 antigen): Cd81<tm1Lvy>/Cd81<tm1Lvy> PMID:12357429
- Apaf1 (apoptotic peptidase activating factor 1): Apaf1<tm1Mak>/Apaf1<tm1Mak> PMID:9753321
- Eml1 (echinoderm microtubule associated protein like 1): Eml1<heco>/Eml1<heco> PMID:18562329
